Organism: Gallus gallus
Source: Gene Ontology annotations
Aspect: biological process
Evidence codes: IEA electronic annotation

Genes annotated directly (2):
- LOC107050879 (kinesin heavy chain): involved in, IEA
- CKAP5 (cytoskeleton associated protein 5): involved in, IEA

GO term: establishment or maintenance of microtubule cytoskeleton polarity
Any cellular process that results in the specification, formation or maintenance of polarized microtubule-based cytoskeletal structures.
Identifier: GO:0030951
Parent terms: is a microtubule cytoskeleton organization; is a establishment or maintenance of cytoskeleton polarity
